Stallimycin
Homo sapiens, DSigDB

Evidence: PubChem bioassay activity

Targets (1):
- POLK (DNA polymerase kappa): Potency 0.7943 uM
